# Decreased CSF 5-hydroxyindoleacetic acid concentration

Organism: Homo sapiens
Source: Human Phenotype Ontology gene annotations

The concentration of 5-hydroxyindoleacetic acid in the cerebrospinal fluid (CSF) is below the lower limit of normal.

Genes with this phenotype in their diseases (1):
- SGCE (sarcoglycan epsilon): myoclonic dystonia 11 (OMIM:159900, 4/4)

Identifier: HP:0020020
Parent terms: is a Abnormal CSF 5-hydroxyindoleacetic acid concentration
